aortic valve stenosis
Xenopus laevis, Alliance of Genome Resources disease annotations

An aortic valve disease that is characterized by narrowing of the heart's aortic valve opening.

Identifier: DOID:1712
Synonyms: aortic stenoses; aortic stenosis; aortic valve stenoses; AS; rheumatic aortic stenosis; rheumatic aortic valve stenosis
Parent terms: is a aortic valve disease; is a Ventricular Outflow Obstruction
Child terms with annotated genes: supravalvular aortic stenosis (10); subvalvular aortic stenosis (113); Calcification of Aortic Valve (4)
Evidence codes: IEA electronic annotation

Associated genes (33):
- jarid2.L (jumonji and AT-rich interaction domain containing 2 L homeolog): marker via orthology, IEA based on JARID2 (Hsa)
- egr1.L (early growth response 1 L homeolog): marker via orthology, IEA based on EGR1 (Hsa)
- ppp3cb.L (protein phosphatase 3, catalytic subunit, beta isozyme L homeolog): implicated via orthology, IEA based on PPP3CB (Hsa)
- ptpn1.S (protein tyrosine phosphatase non-receptor type 1 S homeolog): marker via orthology, IEA based on PTPN1 (Hsa)
- tnfrsf11b.S (tumor necrosis factor receptor superfamily member 11b S homeolog): marker via orthology, IEA based on TNFRSF11B (Hsa)
- mmp1.S (matrix metallopeptidase 1 S homeolog): implicated via orthology, IEA based on MMP1 (Hsa)
- jarid2.S (jumonji and AT-rich interaction domain containing 2 S homeolog): marker via orthology, IEA based on JARID2 (Hsa)
- adrb1.L (adrenoceptor beta 1 L homeolog): marker via orthology, IEA based on ADRB1 (Hsa)
- vdr.L (vitamin D receptor L homeolog): implicated via orthology, IEA based on VDR (Hsa)
- tnfrsf11b.L (tumor necrosis factor receptor superfamily member 11b L homeolog): marker via orthology, IEA based on TNFRSF11B (Hsa)
- meis2.S (Meis homeobox 2 S homeolog): marker via orthology, IEA based on MEIS2 (Hsa)
- apob.L (apolipoprotein B L homeolog): implicated via orthology, IEA based on APOB (Hsa)
- apob.S (apolipoprotein B S homeolog): implicated via orthology, IEA based on APOB (Hsa)
- bambi.S (BMP and activin membrane-bound inhibitor S homeolog): marker via orthology, IEA based on BAMBI (Hsa)
- adrb1.S (adrenoceptor beta 1 S homeolog): marker via orthology, IEA based on ADRB1 (Hsa)
- vwf.L (von Willebrand factor L homeolog): marker via orthology, IEA based on VWF (Hsa)
- egr1.S (early growth response 1 S homeolog): marker via orthology, IEA based on EGR1 (Hsa)
- sp7.S (Sp7 transcription factor S homeolog): marker via orthology, IEA based on SP7 (Hsa)
- hspd1.S (heat shock protein family D (Hsp60) member 1 S homeolog): marker via orthology, IEA based on HSPD1 (Hsa)
- nfatc1.S (nuclear factor of activated T cells 1 S homeolog): marker via orthology, IEA based on NFATC1 (Hsa)
- esr2.L (estrogen receptor 2 L homeolog): marker via orthology, IEA based on ESR2 (Hsa)
- hspd1.L (heat shock protein family D (Hsp60) member 1 L homeolog): marker via orthology, IEA based on HSPD1 (Hsa)
- mmp1.L (matrix metallopeptidase 1 L homeolog): implicated via orthology, IEA based on MMP1 (Hsa)
- ptpn1.L (protein tyrosine phosphatase non-receptor type 1 L homeolog): marker via orthology, IEA based on PTPN1 (Hsa)
- sp7.L (Sp7 transcription factor L homeolog): marker via orthology, IEA based on SP7 (Hsa)
- meis2.L (Meis homeobox 2 L homeolog): marker via orthology, IEA based on MEIS2 (Hsa)
- lgals3.S (lectin, galactoside-binding, soluble, 3 S homeolog): marker via orthology, IEA based on LGALS3 (Hsa)
- ppp3cb.S (protein phosphatase 3, catalytic subunit, beta isozyme S homeolog): implicated via orthology, IEA based on PPP3CB (Hsa)
- bambi.L (BMP and activin membrane-bound inhibitor L homeolog): marker via orthology, IEA based on BAMBI (Hsa)
- nfatc1.L (nuclear factor of activated T cells 1 L homeolog): marker via orthology, IEA based on NFATC1 (Hsa)
- ogt.L (O-linked N-acetylglucosamine (GlcNAc) transferase L homeolog): marker via orthology, IEA based on OGT (Hsa)
- lgals3.L (lectin, galactoside-binding, soluble, 3 L homeolog): marker via orthology, IEA based on LGALS3 (Hsa)
- vdr.S (vitamin D receptor S homeolog): implicated via orthology, IEA based on VDR (Hsa)

Further genes annotated to more specific terms (125):
- acad9.S (acyl-CoA dehydrogenase family member 9 S homeolog)
- ace.L (angiotensin I converting enzyme L homeolog)
- ace2.L (angiotensin converting enzyme 2 L homeolog)
- ace2.S (angiotensin converting enzyme 2 S homeolog)
- actc1.L (actin, alpha, cardiac muscle 1 L homeolog)
- actc1.S (actin, alpha, cardiac muscle 1 S homeolog)
- adgrl4.L (adhesion G protein-coupled receptor L4 L homeolog)
- adgrl4.S (adhesion G protein-coupled receptor L4 S homeolog)
- agt.L (angiotensinogen L homeolog)
- agt.S (angiotensinogen S homeolog)
- alpk3.L (alpha kinase 3 L homeolog)
- alpk3.S (alpha kinase 3 S homeolog)
- ankrd1.L (ankyrin repeat domain 1 (cardiac muscle) L homeolog)
- ankrd1.S (ankyrin repeat domain 1 (cardiac muscle) S homeolog)
- bcl2.L (B-cell CLL/lymphoma 2 L homeolog)
- bcl2.S (B-cell CLL/lymphoma 2 S homeolog)
- becn1.L (beclin 1, autophagy related L homeolog)
- bud23.L (BUD23, rRNA methyltransferase and ribosome maturation factor L homeolog)
- cacna1c.L (calcium channel, voltage-dependent, L type, alpha 1C subunit L homeolog)
- cacna1c.S (calcium channel, voltage-dependent, L type, alpha 1C subunit S homeolog)
- cacnb2.L (calcium channel, voltage-dependent, beta 2 subunit L homeolog)
- cacnb2.S (calcium channel, voltage-dependent, beta 2 subunit S homeolog)
- cav3.2.L (caveolin 3, gene 2 L homeolog)
- cav3.2.S (caveolin 3, gene 2 S homeolog)
- cav3.L (caveolin 3, gene 1 L homeolog)
- coa5.L (cytochrome c oxidase assembly factor 5 L homeolog)
- coa5.S (cytochrome c oxidase assembly factor 5 S homeolog)
- coa6.L (cytochrome c oxidase assembly factor 6 L homeolog)
- corin.L (corin, serine peptidase L homeolog)
- corin.S (corin, serine peptidase S homeolog)
- cox15.L (cytochrome c oxidase assembly homolog COX15 L homeolog)
- cox15.S (cytochrome c oxidase assembly homolog COX15 S homeolog)
- cs.L (citrate synthase L homeolog)
- cs.S (citrate synthase S homeolog)
- csrp3.L (cysteine and glycine rich protein 3 L homeolog)
- ctsl.L (cathepsin L L homeolog)
- dnajc30.L (DnaJ heat shock protein family (Hsp40) member C30 L homeolog)
- dnmt1.L (DNA methyltransferase 1 L homeolog)
- dnmt1.S (DNA methyltransferase 1 S homeolog)
- dsp.L (desmoplakin L homeolog)
- dsp.S (desmoplakin S homeolog)
- eif4h.L (eukaryotic translation initiation factor 4H L homeolog)
- eif4h.S (eukaryotic translation initiation factor 4H S homeolog)
- fhl1.L (four and a half LIM domains 1 L homeolog)
- fhl1.S (four and a half LIM domains 1 S homeolog)
- fhod3.L (formin-like 3 L homeolog)
- fkbp6.L (FKBP prolyl isomerase family member 6 L homeolog)
- flnc.L (filamin C L homeolog)
- flnc.S (filamin C S homeolog)
- fnip1.L (folliculin interacting protein 1 L homeolog)
- fnip1.S (folliculin interacting protein 1 S homeolog)
- fzd3.L (frizzled class receptor 3 L homeolog)
- fzd3.S (frizzled class receptor 3 S homeolog)
- igf1.L (insulin like growth factor 1 L homeolog)
- igf1.S (insulin like growth factor 1 S homeolog)
- igf1r.L (insulin like growth factor 1 receptor L homeolog)
- igf1r.S (insulin like growth factor 1 receptor S homeolog)
- il6.L (interleukin 6 L homeolog)
- il6.S (interleukin 6 S homeolog)
- jph2.L (junctophilin 2 L homeolog)
- jph2.S (junctophilin 2 S homeolog)
- klhl24.L (kelch like family member 24 L homeolog)
- klhl24.S (kelch like family member 24 S homeolog)
- klhl41.L (kelch like family member 41 L homeolog)
- klhl41.S (kelch like family member 41 S homeolog)
- lamp2.L (lysosomal-associated membrane protein 2 L homeolog)
- lamp2.S (lysosomal-associated membrane protein 2 S homeolog)
- lztr1.L (leucine zipper like post translational regulator 1 L homeolog)
- lztr1.S (leucine zipper like post translational regulator 1 S homeolog)
- map1lc3a.L (microtubule associated protein 1 light chain 3 alpha L homeolog)
- map1lc3a.S (microtubule associated protein 1 light chain 3 alpha S homeolog)
- map3k7.L (mitogen-activated protein kinase kinase kinase 7 L homeolog)
- map3k7.S (mitogen-activated protein kinase kinase kinase 7 S homeolog)
- mmp2.S (matrix metallopeptidase 2 S homeolog)
- mmp9.2.L (matrix metallopeptidase 9 gene 2 L homeolog)
- mmp9.2.S (matrix metallopeptidase 9 gene 2 S homeolog)
- mmp9.S (matrix metallopeptidase 9 gene 1 S homeolog)
- mybpc3.L (myosin binding protein C3 L homeolog)
- mybpc3.S (myosin binding protein C3 S homeolog)
- myh6.L (myosin, heavy chain 6, cardiac muscle, alpha L homeolog)
- myh6.S (myosin, heavy chain 6, cardiac muscle, alpha S homeolog)
- myh7b.L (myosin, heavy chain 7B, cardiac muscle, beta L homeolog)
- myh7b.S (myosin, heavy chain 7B, cardiac muscle, beta S homeolog)
- myl2.L (myosin light chain 2 L homeolog)
- myl2.S (myosin light chain 2 S homeolog)
- myl3.L (myosin light chain 3 L homeolog)
- myl3.S (myosin light chain 3 S homeolog)
- myl9.L (myosin light chain 9 L homeolog)
- myl9.S (myosin light chain 9 S homeolog)
- myo6.L (myosin VI L homeolog)
- myo6.S (myosin VI S homeolog)
- myoz2.L (myozenin 2 L homeolog)
- myoz2.S (myozenin 2 S homeolog)
- mypn.L (myopalladin L homeolog)
- mypn.S (myopalladin S homeolog)
- ncf1.L (neutrophil cytosolic factor 1 L homeolog)
- ncf1.S (neutrophil cytosolic factor 1 S homeolog)
- ndufs2.L (NADH:ubiquinone oxidoreductase core subunit S2 L homeolog)
- ndufs2.S (NADH:ubiquinone oxidoreductase core subunit S2 S homeolog)
- nexn.L (nexilin F-actin binding protein L homeolog)
- nexn.S (nexilin F-actin binding protein S homeolog)
- notch1.L (notch 1 receptor L homeolog)
- notch1.S (notch 1 receptor S homeolog)
- pln.L (phospholamban L homeolog)
- pln.S (phospholamban S homeolog)
- prkag2.L (protein kinase, AMP-activated, gamma 2 non-catalytic subunit L homeolog)
- prkag2.S (protein kinase, AMP-activated, gamma 2 non-catalytic subunit S homeolog)
- rcc1l.L (Williams-Beuren syndrome cRCC1 likeL homeolog)
- sco2.S (synthesis of cytochrome C oxidase 2 S homeolog)
- slc25a4.L (solute carrier family 25 member 4 L homeolog)
- slc25a4.S (solute carrier family 25 member 4 S homeolog)
- tcap.L (titin-cap L homeolog)
- tcap.S (titin-cap S homeolog)
- timp2.L (TIMP metallopeptidase inhibitor 2 L homeolog)
- timp2.S (TIMP metallopeptidase inhibitor 2 S homeolog)
- tnnc1.L (troponin C1, slow skeletal and cardiac type L homeolog)
- tnnc1.S (troponin C1, slow skeletal and cardiac typeS homeolog)
- tnni3.L (troponin I3, cardiac type L homeolog)
- tnni3.S (troponin I3, cardiac type S homeolog)
- tnnt2.L (troponin T2, cardiac type L homeolog)
- tpm1.L (tropomyosin 1 L homeolog)
- tpm1.S (tropomyosin 1 S homeolog)
- trim63.L (tripartite motif containing 63 L homeolog)
- trim63.S (tripartite motif containing 63 S homeolog)
- vcl.S (vinculin S homeolog)
